# vamp3

Organism: Homo sapiens
Source: Harmonizome dataset GeneRIF Biological Term Annotations
Set type: biological term
Association: gene-biological term associations from literature-supported statements describing functions of genes
Measurement: association by literature curation

vesicle-associated membrane protein 3. Synaptobrevins/VAMPs, syntaxins, and the 25-kD synaptosomal-associated protein are the main components of a protein complex involved in the docking and/or fusion of synaptic vesicles with the presynaptic membrane. This gene is a member of the vesicle-associated membrane protein (VAMP)/synaptobrevin family. Because of its high homology to other known VAMPs, its broad tissue distribution, and its subcellular localization, the protein encoded by this gene was shown to be the human equivalent of the rodent cellubrevin. In platelets the protein resides on a compartment that is not mobilized to the plasma membrane on calcium or thrombin stimulation. [provided by RefSeq, Jul 2008] (NCBI Entrez Gene Database, 9341)

Genes (10):
VAMP2 IGHE TMEM258 ADIPOR1 SNAP23 RNF167 STX4 STX6 VAMP3 VAMP8
